Organism: Gallus gallus
Source: Gene Ontology annotations
Aspect: biological process
Evidence codes: IEA electronic annotation

Genes annotated directly (3):
- HAS2 (hyaluronan synthase 2): involved in, IEA
- HDAC3 (histone deacetylase 3): involved in, IEA
- NFE2L2 (nuclear factor, erythroid 2 like 2): involved in, IEA

Further genes annotated to more specific terms (2):
A0A8V0YHD2, ASS1

GO term: cellular response to fluid shear stress
Any process that results in a change in state or activity of a cell (in terms of movement, secretion, enzyme production, gene expression, etc.) as a result of a fluid shear stress stimulus. Fluid shear stress is the force acting on an object in a system where the fluid is moving across a solid surface.
Identifier: GO:0071498
Parent terms: is a cellular response to stress; is a response to fluid shear stress
Child terms with annotated genes: cellular response to laminar fluid shear stress (3)
